DNA methylation involved in gamete generation (GO:0043046)
Homo sapiens, miEAA, GO Annotations indirect mature

microRNAs (100):
hsa-miR-122-5p hsa-miR-452-3p hsa-miR-589-3p hsa-miR-500a-5p hsa-miR-4469 hsa-miR-93-3p hsa-miR-383-3p hsa-miR-520h hsa-miR-520g-3p hsa-miR-6780a-5p hsa-miR-3689b-3p hsa-miR-7106-5p hsa-miR-1227-3p hsa-miR-3665 hsa-miR-3616-5p hsa-miR-19b-3p hsa-miR-33b-3p hsa-miR-887-5p hsa-miR-5698 hsa-miR-30c-2-3p hsa-miR-342-3p hsa-miR-1228-3p hsa-miR-7113-3p hsa-miR-3652 hsa-miR-590-3p
hsa-miR-450a-1-3p hsa-miR-17-5p hsa-miR-515-3p hsa-miR-3924 hsa-miR-519d-3p hsa-miR-6799-5p hsa-miR-548aa hsa-miR-1250-3p hsa-miR-154-3p hsa-miR-455-5p hsa-miR-8068 hsa-miR-6773-3p hsa-miR-183-5p hsa-miR-7977 hsa-miR-5003-5p hsa-miR-335-5p hsa-miR-500b-3p hsa-miR-4685-3p hsa-miR-6788-5p hsa-miR-548ap-3p hsa-miR-657 hsa-miR-6072 hsa-miR-153-5p hsa-miR-6879-3p hsa-miR-6779-5p
hsa-miR-106b-5p hsa-miR-573 hsa-miR-215-3p hsa-miR-20a-5p hsa-miR-124-3p hsa-miR-526b-3p hsa-miR-4430 hsa-miR-5693 hsa-miR-4775 hsa-miR-891a-3p hsa-miR-143-5p hsa-miR-6785-5p hsa-miR-3120-5p hsa-miR-3689a-3p hsa-miR-6891-3p hsa-miR-5087 hsa-miR-4666a-5p hsa-miR-487a-3p hsa-miR-6888-3p hsa-miR-484 hsa-miR-6883-5p hsa-miR-30b-3p hsa-miR-5580-3p hsa-miR-149-3p hsa-miR-103b
hsa-miR-106a-5p hsa-miR-3913-5p hsa-miR-4667-3p hsa-miR-6867-3p hsa-miR-1470 hsa-miR-1273h-5p hsa-miR-497-3p hsa-miR-548t-3p hsa-miR-3135b hsa-miR-93-5p hsa-miR-519e-3p hsa-miR-4795-5p hsa-miR-221-3p hsa-miR-504-3p hsa-miR-6513-5p hsa-miR-3689c hsa-miR-6499-3p hsa-miR-30c-1-3p hsa-miR-20b-5p hsa-miR-4287 hsa-miR-3122 hsa-miR-8485 hsa-miR-4748 hsa-miR-4464 hsa-miR-4728-5p
